Organism: Homo sapiens
Source: ChEA3 tissue library, endocrine glands
Content: genes co-expressed with the factor in samples of this tissue

Co-expressed genes (300):
JPH4, DYNLT4, TFAP2B, LRRC71, RDH14, SOX8, DQX1, CALHM5, LRRC17, RP11-486O13.3, DRD5, MTND4P4, RP11-368J22.2, RP4-603I14.3, GABRB1, AC108448.2, RP11-453D16.2, CTD-2528L19.3, PSMD8P1, IPPKP1, RP11-126O22.9, RP1-56K13.6, U66059.29, PRSS59P, RP11-813P10.2,
RP11-748L13.7, PTGER4P2, CCR12P, FABP5P1, POTEB, RP4-654H19.2, MTND1P27, OR52N4, MTND4P5, PRR25, RP11-777B9.4, CBX1P3, TMEM270, RP11-417J1.3, CTD-3107M8.1, OR5F1, TEDDM2P, AC004980.8, RP11-83M16.1, RP11-748L13.2, TWIST2, KRTAP10-6, AC133141.1, CIR1P1, OR1K1,
SNRPGP10, RPS20P5, CH17-8C20.5, RP11-550C4.4, RP11-8P13.1, RP11-169K17.2, BTF3L4P4, OR7E104P, LLNLR-271C9.1, RP11-401N16.2, SPCS2P1, RPL37P1, PPIAP27, RPL17P26, RP11-404P21.8, SP3P, MIX23P1, TXNDC2, SAGE4P, RPL35AP32, RP11-49G2.4, PABIR1, EIF4BP8, RP11-167N24.3, CBX1P1,
RNASE13, CFL1P6, RPSAP66, RP11-380G5.3, TSGA10IP, NTSR1, RP11-365H23.1, RHBDF1P1, HNRNPA1P65, RP11-432F4.2, RP4-725G10.3, ADH5P4, NIFKP3, RP11-172F4.2, MUCL1, PFN4, INAFM1, RPL37AP1, OSTCP1, RPGR, RP11-21G15.1, ZNF92, RPS18P6, BOLA2P2, GS1-21A4.2,
ADAM8, TSSK6, BOLA3P3, RP1-140K8.2, RAD23BP1, GATA4, RPS27AP2, AC004129.9, ARX, CNGA4, RPS3AP14, SYCE2, RP11-379B18.1, RPL12P15, CYP2AB1P, SPDYE19P, CTB-31N19.4, RP11-752P2.2, GPR63, AGGF1P8, SYT3, RPL36AP29, CTD-2515H24.1, CSRNP2, NFE2L3P1,
PPIAP23, MATN4, RPL7AP3, SAMM50, NXNL1, RPS3AP43, MYL12BP1, RP11-298C3.2, ANXA8, RPL17P25, AC080125.1, RNF25, ALMS1P1, PKDCC, RPL35P4, RTN4IP1, RP4-781L3.1, RP11-629F19.1, RP11-20I20.1, AC109829.2, RP11-2C24.9, AF121897.4, MAP1A, TTLL2, RPL5P14,
NUP210L, SOSTDC1, PGM2, SMIM12, NXPE4, VWA3B, MEIS2, FAM169BP, RP11-510M2.7, HENMT1, RP11-520H14.1, MEX3A, RP11-221H10.2, PI3, RP11-342F17.2, PMCHL1, WASHC2FP, RPL37AP8, RP11-318A15.7, NPM1P31, CAPN11, UBE2J2, HOXA13, HNRNPA3P7, LAMTOR3P2,
RP11-8J23.1, OTOG, RP11-390F4.2, BLK, ZNF426, FRG1KP, GXYLT1P5, RP11-305L7.5, MYO16, RP11-70F11.2, RP11-364M6.1, AC138517.6, FOXH1, OR7A17, CDC7, PFN1P11, IFITM1, IL3RA, ZP2, AC008810.1, AL135745.1, DNAJC19P1, DBT, RP11-398J16.1, CTD-2207O23.10,
EXO5, GNPDA2, IL17RB, ACTG2, RPL21P42, SOX2, SNAI2, RPL6P8, FAM241B, PMS2CL, ABCF3, NUBP1, SNAPC5, CRCT1, RPL5P32, MLC1, AKAP8, FXYD1, EYS, WASHC2EP, SAC3D1, RP11-603J24.7, GDPD2, RAET1E, USP31,
SPDYE9, GYS1, ARF5, TLCD5, CLDN10, RP11-438L7.3, CIRSR, TRIM27, ZBED8L, MAB21L1, KCNMB2, CD79A, BPIFA4P, RP11-407P18.1, HNRNPCL3, OR10AE3P, SAXO1, ANKRD34C, AC003002.4, CARM1LP, UBE2V1P2, BCRP8, CLCA1, CYCSP26, RP11-728C8.1,
SETP3, GTF2F2P2, AC011295.1, GNAT2, C8orf58, ANKRD13C-DT, RP11-554D15.2, EID2B, RP11-385D13.1, SUPT20HL1, CTD-2006C1.13, HNRNPCL4, DIPK1C, TMPRSS5, ASB10, AC026954.6, AC067940.1, ADRB1, PIANP, CH17-124M20.1, ZNRF2P3, RPS11P6, RPL35P2, TGM7, OR2K2,
LONRF2P2, LRRC53, RP11-54F2.1, RP11-720N19.1, PDSS1, KLF1, AC005077.8, DCP1B, FAM74A3, PPDPFL, GPC3, FCF1P1, TLK1P1, PITX2, PRDM14, DEFA4, SOX21, MYADML2, RP11-259G18.1, APOA5, TRAV10, CERS3, OR8S1, SGCG, H2AC10P

Transcription factor: HOXC9 (homeobox C9)
